Gene set: anaemia
Species: Homo sapiens
Database: Harmonizome dataset GeneRIF Biological Term Annotations
Set type: biological term
Association: gene-biological term associations from literature-supported statements describing functions of genes
Measurement: association by literature curation

Genes (49):
- ADAMTS13 (ADAM metallopeptidase with thrombospondin type 1 motif 13)
- AGER (advanced glycosylation end-product specific receptor)
- AKT1 (AKT serine/threonine kinase 1)
- ALDH2 (aldehyde dehydrogenase 2 family member)
- BAX (BCL2 associated X, apoptosis regulator)
- BLM (BLM RecQ like helicase)
- BRCA2 (BRCA2 DNA repair associated)
- CALR (calreticulin)
- CCL3L1 (C-C motif chemokine ligand 3 like 1)
- CD36 (CD36 molecule (CD36 blood group))
- CD55 (CD55 molecule (Cromer blood group))
- CETP (cholesteryl ester transfer protein)
- EPO (erythropoietin)
- FANCE (FA complementation group E)
- FANCG (FA complementation group G)
- FANCM (FA complementation group M)
- FCGR2A (Fc gamma receptor IIa)
- G6PD (glucose-6-phosphate dehydrogenase)
- GDF15 (growth differentiation factor 15)
- GYPC (glycophorin C (Gerbich blood group))
- HAMP (hepcidin antimicrobial peptide)
- HAVCR2 (hepatitis A virus cellular receptor 2)
- HBA1 (hemoglobin subunit alpha 1)
- HBB (hemoglobin subunit beta)
- HFE (homeostatic iron regulator)
- HIF1A (hypoxia inducible factor 1 subunit alpha)
- HLA-DRB1 (major histocompatibility complex, class II, DR beta 1)
- IGF1 (insulin like growth factor 1)
- IL1B (interleukin 1 beta)
- IL6 (interleukin 6)
- ITPA (inosine triphosphatase)
- JAK2 (Janus kinase 2)
- NOS2 (nitric oxide synthase 2)
- NOS3 (nitric oxide synthase 3)
- PALB2 (partner and localizer of BRCA2)
- PIK3CG (phosphatidylinositol-4,5-bisphosphate 3-kinase catalytic subunit gamma)
- PKLR (pyruvate kinase L/R)
- PLA2G7 (phospholipase A2 group VII)
- PON1 (paraoxonase 1)
- SF3B1 (splicing factor 3b subunit 1)
- SLC11A1 (solute carrier family 11 member 1)
- SLC11A2 (solute carrier family 11 member 2)
- SLC19A2 (solute carrier family 19 member 2)
- SPHK1 (sphingosine kinase 1)
- TBX21 (T-box transcription factor 21)
- THPO (thrombopoietin)
- TMPRSS6 (transmembrane serine protease 6)
- TNF (tumor necrosis factor)
- VCAM1 (vascular cell adhesion molecule 1)
